Disease: Congenital Hand Deformities
Species: Homo sapiens
Database: DisGeNET, curated associations
UMLS: C0018566
Class: Congenital Abnormality

Associated genes (8):
- TP63 (tumor protein p63): score 0.31; CTD; 1 papers
- L1CAM (L1 cell adhesion molecule): score 0.30; CTD; 1 papers
- LMNA (lamin A/C): score 0.30; CTD; 1 papers
- PAX3 (paired box 3): score 0.30; CTD; 1 papers
- PTHLH (parathyroid hormone like hormone): score 0.30; CTD; 1 papers
- SOX9 (SRY-box transcription factor 9): score 0.30; CTD; 1 papers
- TFAP2B (transcription factor AP-2 beta): score 0.30; CTD; 1 papers
- ADAMTSL2 (ADAMTS like 2): score 0.30; CTD; 1 papers
